Organism: Homo sapiens
Source: Enrichr library lncHUB lncRNA Co-Expression
Set type: genes whose expression correlates most with the named gene across public RNA-seq samples
Resource: https://amp.pharm.mssm.edu/lnchub/

Genes (100):
ACCS ACIN1 AGAP4 AGAP5 AGAP6 ALG1L2 ATG16L2 C11orf21 C2orf92 C6orf163 CARD8 CARF CATSPERE CCDC191 CCDC200 CEP95 DALRD3 DDX17 DDX39B DNAH1 DNHD1 DRICH1 EPM2AIP1 FAM117A FAM186B
FAM228B FAM229A FKBP6 GOLGA8H GOLGA8K GOLGA8N GOLGA8O GOLGA8Q GOLGA8R GOLGA8T HEMK1 HSPBAP1 IFT122 L3MBTL1 LUC7L3 MORN1 MROH7 MSH5-SAPCD1 MZF1 NAA80 NFE2 NKTR NOXRED1 NPIPB11 NPIPB12
NPIPB13 NPIPB2 NPIPB3 NPIPB4 NPIPB5 NPIPB6 NPIPB8 NPIPB9 OGT OR2W3 PNISR POLG2 PPP1R3E RABL2A RAD52 RBM5 RGL4 RNPC3 S100PBP SFI1 SPDYE3 SPN SZT2 TEC TEX52
TRIM58 TSPAN32 TSSK3 TTC24 TTLL3 UBA7 WDR27 WDR5B WDR73 ZKSCAN7 ZMYM3 ZNF141 ZNF345 ZNF382 ZNF439 ZNF496 ZNF497 ZNF529 ZNF546 ZNF660 ZNF665 ZNF671 ZNF70 ZNF76 ZNF763

Gene set: LINC02021
